# Goldberg-Shprintzen syndrome

Organism: Homo sapiens
Source: Rat Genome Database disease ontology annotations
Evidence codes: EXP inferred from experiment; IAGP association of genotype and phenotype; ISS sequence or structural similarity

A syndrome characterized by intellectual disability, specific facial gestalt and Hirschsprung's disease and that has material basis in homozygous mutation in the KIAA1279 gene on chromosome 10q21.1.

Genes annotated directly (4):
- KIFBP (kinesin family binding protein): EXP from CTD PMID:15883926; IAGP from ClinVar; IAGP from OMIM; 7 more
- LOC130003959: IAGP from ClinVar PMID:28492532
- NEK9 (NIMA related kinase 9): IAGP from ClinVar PMID:25741868
- SKI (SKI proto-oncogene): IAGP from ClinVar; IAGP from ClinVar PMID:16199547; IAGP from ClinVar PMID:16327884; 9 more

Identifier: DOID:0060481
Synonyms: Goldberg-Shprintzen megacolon syndrome; GOSHS; KIFBP-related disorder
Parent terms: is a autosomal recessive disease; is a Hirschsprung's disease; is a syndrome; is a Craniofacial Abnormalities
